# PMC4470863 F2

Organism: Homo sapiens
Source: Enrichr library PFOCR Pathways 2023
Set type: genes read from a pathway figure of a published paper
Resource: https://pfocr.wikipathways.org/

Genes (9):
- ESR1 (estrogen receptor 1)
- ESR2 (estrogen receptor 2)
- CAT (catalase)
- SOX9 (SRY-box transcription factor 9)
- WNT4 (Wnt family member 4)
- SRY (sex determining region Y)
- RSPO1 (R-spondin 1)
- FGF9 (fibroblast growth factor 9)
- FOXL2 (forkhead box L2)

Study: PMC4470863
